glucose-6-phosphate 1-epimerase activity
Drosophila melanogaster, Gene Ontology annotations

Catalysis of the reaction: alpha-D-glucose 6-phosphate = beta-D-glucose 6-phosphate.

Identifier: GO:0047938
Synonyms: glucose-6 phosphate 1-epimerase activity
Parent terms: is a racemase and epimerase activity, acting on carbohydrates and derivatives
Aspect: molecular function
Evidence codes: IBA biological aspect of ancestor; IEA electronic annotation; ISS sequence or structural similarity

Genes annotated directly (1):
- CG9008 (uncharacterized protein): enables, IEA; ISS; IBA
